Relations of Homo sapiens ATP12A in curated interaction databases, through Pathway Commons

ATP12A interacts with ACKR2 (BioGRID) [PMID 33961781]; ACKR4 (BioGRID) [PMID 33961781]; ADORA3 (IntAct/BioGRID) [PMID 26186194, 28514442]; AGK (IntAct/BioGRID) [PMID 28514442, 33961781]; AGPAT1 (BioGRID) [PMID 33961781]; AGPAT2 (BioGRID) [PMID 33961781]; AGTR1 (IntAct/BioGRID) [PMID 26186194, 28514442, 33961781]; APLNR (BioGRID) [PMID 33961781]; ART3 (BioGRID) [PMID 26186194, 28514442, 33961781]; ATP1B1 (BioGRID) [PMID 33961781]; ATP1B3 (IntAct/BioGRID) [PMID 26186194, 28514442, 33961781]; AUP1 (BioGRID) [PMID 33961781]; B3GNT7 (BioGRID) [PMID 33961781]; BRICD5 (BioGRID) [PMID 33961781]; C1QB (IntAct/BioGRID) [PMID 26186194, 28514442]; C5AR1 (BioGRID) [PMID 33961781]; C5AR2 (IntAct/BioGRID) [PMID 28514442, 33961781]; CCR1 (BioGRID) [PMID 33961781]; CCR6 (BioGRID) [PMID 33961781]; CD226 (BioGRID) [PMID 33961781]; CD300C (IntAct/BioGRID) [PMID 26186194, 28514442, 33961781]; CD3D (BioGRID) [PMID 33961781]; CEP41 (BioGRID) [PMID 33961781]; CHODL (BioGRID) [PMID 33961781]; CHRNB4 (BioGRID) [PMID 33961781].
ATP12A interacts with CLEC2D (IntAct/BioGRID) [PMID 28514442, 33961781]; CLRN2 (BioGRID) [PMID 33961781]; CSNK1A1L (BioGRID) [PMID 33961781]; CTDSP1 (IntAct/BioGRID) [PMID 28514442]; CTDSP2 (BioGRID) [PMID 26186194]; CX3CL1 (BioGRID) [PMID 33961781]; CXCL16 (BioGRID) [PMID 33961781]; CYB5B (BioGRID) [PMID 33961781]; DGCR2 (BioGRID) [PMID 33961781]; DHCR24 (IntAct/BioGRID) [PMID 26186194, 28514442, 33961781]; DKKL1 (BioGRID) [PMID 33961781]; DLK1 (IntAct/BioGRID) [PMID 26186194, 28514442, 33961781]; EFNA5 (BioGRID) [PMID 33961781]; ENSA (IntAct/BioGRID) [PMID 28514442]; F2RL1 (BioGRID) [PMID 33961781]; FAM174A (IntAct/BioGRID) [PMID 28514442, 33961781]; FAXC (BioGRID) [PMID 33961781]; FCGR3B (IntAct/BioGRID) [PMID 26186194, 28514442, 33961781]; FEZ1 (IntAct/BioGRID) [PMID 28514442, 33961781]; FFAR1 (BioGRID) [PMID 33961781]; FIS1 (BioGRID) [PMID 33961781]; FPR1 (BioGRID) [PMID 33961781]; FPR2 (IntAct/BioGRID) [PMID 28514442, 33961781]; FXYD6 (BioGRID) [PMID 33961781]; GAL3ST2 (BioGRID) [PMID 33961781].
ATP12A interacts with GCGR (BioGRID) [PMID 33961781]; GLMP (IntAct/BioGRID) [PMID 28514442, 33961781]; GNAI3 (IntAct/BioGRID) [PMID 21988832]; GP5 (BioGRID) [PMID 33961781]; GPR12 (BioGRID) [PMID 33961781]; GPR17 (BioGRID) [PMID 33961781]; GPR182 (BioGRID) [PMID 33961781]; GPR84 (BioGRID) [PMID 33961781]; GPR88 (BioGRID) [PMID 33961781]; GRIN2C (BioGRID) [PMID 33961781]; GRPR (IntAct/BioGRID) [PMID 28514442, 33961781]; GZMH (BioGRID) [PMID 33961781]; HCRTR2 (BioGRID) [PMID 33961781]; HCST (BioGRID) [PMID 33961781]; HLA-B (IntAct/BioGRID) [PMID 26186194, 28514442, 33961781]; HLA-DRB1 (BioGRID) [PMID 33961781]; HS2ST1 (IntAct/BioGRID) [PMID 26186194, 28514442, 33961781]; HS3ST4 (BioGRID) [PMID 33961781]; HSD17B6 (IntAct/BioGRID) [PMID 26186194, 28514442, 33961781]; IFNLR1 (BioGRID) [PMID 33961781]; IL13RA2 (IntAct/BioGRID) [PMID 28514442, 33961781]; IL2RA (BioGRID) [PMID 33961781]; IRGC (IntAct/BioGRID) [PMID 28514442, 33961781]; ITM2A (IntAct/BioGRID) [PMID 28514442, 33961781]; JTB (BioGRID) [PMID 33961781].
ATP12A interacts with KCNMB3 (BioGRID) [PMID 33961781]; KIR2DL4 (BioGRID) [PMID 33961781]; KLHL11 (BioGRID) [PMID 33961781]; KLRB1 (BioGRID) [PMID 33961781]; KLRC2 (BioGRID) [PMID 33961781]; KLRC4 (BioGRID) [PMID 33961781]; KRTCAP2 (BioGRID) [PMID 33961781]; KRTCAP3 (BioGRID) [PMID 33961781]; LAGE3 (BioGRID) [PMID 33961781]; LLCFC1 (BioGRID) [PMID 33961781]; LPCAT2 (BioGRID) [PMID 33961781]; LRRN4CL (BioGRID) [PMID 33961781]; LYZL6 (BioGRID) [PMID 33961781]; MGARP (BioGRID) [PMID 33961781]; MLNR (BioGRID) [PMID 33961781]; MME (IntAct/BioGRID) [PMID 17342744]; MRAP2 (IntAct/BioGRID) [PMID 28514442, 33961781]; MRFAP1L1 (BioGRID) [PMID 33961781]; MYCN (BioGRID) [PMID 35013218]; NAA30 (BioGRID) [PMID 33961781]; NAT8B (BioGRID) [PMID 33961781]; NDUFA4 (BioGRID) [PMID 33961781]; NIPAL1 (BioGRID) [PMID 33961781]; NKAIN1 (BioGRID) [PMID 33961781]; NPHS1 (BioGRID) [PMID 33961781].
ATP12A interacts with NPY (IntAct/BioGRID) [PMID 21988832]; NT5C1A (BioGRID) [PMID 33961781]; NTRK1 (BioGRID) [PMID 25921289]; NTSR1 (BioGRID) [PMID 33961781]; NUDT16 (BioGRID) [PMID 33961781]; ODF4 (IntAct/BioGRID) [PMID 28514442, 33961781]; OPRL1 (BioGRID) [PMID 33961781]; OR10G2 (BioGRID) [PMID 33961781]; P2RY14 (IntAct/BioGRID) [PMID 26186194, 28514442, 33961781]; P2RY2 (BioGRID) [PMID 33961781]; P2RY8 (BioGRID) [PMID 33961781]; PACC1 (IntAct/BioGRID) [PMID 28514442, 33961781]; PCDHGA7 (BioGRID) [PMID 33961781]; PCP4 (BioGRID) [PMID 33961781]; PDE2A (BioGRID) [PMID 33087821]; PILRB (BioGRID) [PMID 33961781]; PINK1 (BioGRID) [PMID 33961781]; PLD3 (BioGRID) [PMID 35007762]; PLD6 (BioGRID) [PMID 33961781]; PPIB (IntAct/BioGRID) [PMID 21988832]; PRG3 (IntAct/BioGRID) [PMID 28514442, 33961781]; PRND (BioGRID) [PMID 33961781]; PTAFR (BioGRID) [PMID 33961781]; PTGFR (IntAct/BioGRID) [PMID 26186194, 28514442, 33961781]; PTH1R (IntAct/BioGRID) [PMID 26186194, 28514442].
ATP12A interacts with RAB2B (IntAct/BioGRID) [PMID 28514442]; RARS2 (IntAct/BioGRID) [PMID 26186194, 28514442]; RETREG3 (IntAct/BioGRID) [PMID 26186194, 28514442, 33961781]; RNF115 (BioGRID) [PMID 33961781]; RNF149 (BioGRID) [PMID 33961781]; RPS6KA1 (IntAct/BioGRID) [PMID 32707033]; RTP2 (BioGRID) [PMID 33961781]; S1PR1 (IntAct/BioGRID) [PMID 28514442, 33961781]; S1PR4 (BioGRID) [PMID 33961781]; SARAF (BioGRID) [PMID 33961781]; SEC62 (BioGRID) [PMID 33961781]; SLAMF1 (IntAct/BioGRID) [PMID 26186194, 28514442, 33961781]; SLC15A1 (IntAct/BioGRID) [PMID 28514442, 33961781]; SLC22A15 (BioGRID) [PMID 33961781]; SLC25A3 (BioGRID) [PMID 33961781]; SLC25A6 (BioGRID) [PMID 33961781]; SLC26A4 (BioGRID) [PMID 33961781]; SLC2A5 (IntAct/BioGRID) [PMID 28514442, 33961781]; SLC37A3 (IntAct/BioGRID) [PMID 28514442, 33961781]; SLC37A4 (BioGRID) [PMID 33961781]; SLCO4C1 (BioGRID) [PMID 33961781]; SMDT1 (BioGRID) [PMID 33961781]; SPCS1 (BioGRID) [PMID 33961781]; SPINT2 (IntAct/BioGRID) [PMID 26186194, 28514442, 33961781]; SPPL2B (BioGRID) [PMID 33961781].
ATP12A interacts with SRPRB (IntAct/BioGRID) [PMID 26186194, 28514442, 33961781]; ST3GAL1 (BioGRID) [PMID 33961781]; SUSD4 (IntAct/BioGRID) [PMID 26186194, 28514442, 33961781]; TACR1 (IntAct/BioGRID) [PMID 28514442, 33961781]; TACR3 (BioGRID) [PMID 33961781]; TIMM23 (IntAct/BioGRID) [PMID 28514442]; TMED2 (IntAct/BioGRID) [PMID 28514442, 33961781]; TMEM223 (IntAct/BioGRID) [PMID 28514442, 33961781]; TMIGD3 (IntAct/BioGRID) [PMID 26186194, 28514442]; TNFRSF10C (BioGRID) [PMID 33961781]; TNFRSF9 (IntAct/BioGRID) [PMID 26186194, 28514442, 33961781]; TPST2 (BioGRID) [PMID 33961781]; TRABD (IntAct/BioGRID) [PMID 26186194, 28514442, 33961781]; TRARG1 (IntAct/BioGRID) [PMID 26186194, 28514442, 33961781]; TREM1 (BioGRID) [PMID 33961781]; TRIM33 (BioGRID) [PMID 36261009]; TSPAN10 (BioGRID) [PMID 33961781]; TYROBP (BioGRID) [PMID 33961781]; UGT1A4 (BioGRID) [PMID 33961781]; UPK1A (BioGRID) [PMID 33961781]; UPK2 (BioGRID) [PMID 33961781]; VIPR1 (BioGRID) [PMID 33961781]; VIPR2 (BioGRID) [PMID 33961781]; VSIG4 (BioGRID) [PMID 33961781]; WBP1 (IntAct/BioGRID) [PMID 26186194, 28514442, 33961781].
ATP12A interacts with WFDC11 (BioGRID) [PMID 33961781]; ZFPL1 (BioGRID) [PMID 33961781].